Relations of Homo sapiens PVALB in curated interaction databases, through Pathway Commons

PVALB interacts with ASCC3 (BioGRID) [PMID 33961781]; FANCD2 (BioGRID) [PMID 31180492]; ILDR2 (BioGRID) [PMID 27353377]; MYC (BioGRID) [PMID 35013218]; PIAS1 (BioGRID) [PMID 34537242]; SREBF1 (IntAct/BioGRID) [PMID 28514442, 33961781]; USP48 (BioGRID) [PMID 36607699].